positive regulation of neuron migration (GO:2001224)
Rattus norvegicus, miEAA, GO Annotations indirect mature

microRNAs (3):
- rno-miR-1-3p
- rno-miR-132-3p
- rno-miR-350
